Organism: Mus musculus
Source: miEAA, GO Annotations indirect mature

microRNAs (14):
- mmu-miR-669m-5p
- mmu-miR-466i-5p
- mmu-miR-466h-5p
- mmu-miR-338-5p
- mmu-miR-466k
- mmu-miR-374c-5p
- mmu-miR-301b-3p
- mmu-miR-466d-5p
- mmu-miR-466l-5p
- mmu-miR-466n-5p
- mmu-miR-654-3p
- mmu-miR-466j
- mmu-miR-369-3p
- mmu-miR-466m-5p

microRNA set: glial cell-derived neurotrophic factor receptor activity (GO:0016167)
